# MP_DECREASED_ADIPONECTIN_LEVEL

Organism: Mus musculus
Source: MSigDB 2026.2.Mm, Mammalian Phenotype Ontology

reduced concentration of a protein hormone that regulates glucose homeostasis and metabolism of lipids; it is normally produced by adipose tissue

Members (41):
Abhd15 Actb Adipoq Adipor1 Alkbh7 Atm Bcat2 Bscl2 Cav1 Ccl2 Cd36 Ces1d Gstk1 Gt(ROSA)26Sor Igfbp3 Il11 Kbtbd2 Lcn2 Lepr Lipe Lnpep Mark2 Mc4r Mfn2 Mstn
Ncoa3 Nos1 Nos2 Nos3 Nucks1 Plaat3 Plscr3 Pnpla7 Ppa1 Pparg Prdx3 Prxl2a Ptpn11 Sik2 Tbc1d4 Ucp2

Exact source: MP:0004893
